Behcet's disease
Mus musculus, Rat Genome Database disease ontology annotations

An autoimmune disease that is characterized by mucocutaneous manifestations, including recurrent oral and genital ulcerations, ocular manifestations, especially chronic relapsing uveitis, and systemic vasculitis involving arteries and veins of all sizes.

Identifier: DOID:13241
Synonyms: Adamantiades-Behcet disease; Adamantiades-Behcet Diseases; BD; Behcet's Syndrome; Behcet disease; Behcet Syndrome
Parent terms: is a autoimmune disease of cardiovascular system; is a anterior uveitis; is a mouth disease; is a primary immunodeficiency disease; is a vasculitis; is a Hereditary Autoinflammatory Diseases; is a vascular skin disease
Evidence codes: IDA direct assay; IMP mutant phenotype; ISO sequence orthology

Genes annotated directly (76):
- Vdr (vitamin D (1,25-dihydroxyvitamin D3) receptor): ISO PMID:21820934
- Dhcr7 (7-dehydrocholesterol reductase): ISO PMID:24184224
- Tgfb1 (transforming growth factor, beta 1): ISO PMID:21640045
- Il6 (interleukin 6): ISO PMID:8164212
- H2-Eb1 (histocompatibility 2, class II antigen E beta): susceptibility, ISO PMID:1358857
- Itgb2 (integrin beta 2): ISO from CTD PMID:8712863
- Fas (Fas cell surface death receptor): severity, ISO PMID:9836498
- Tlr3 (toll-like receptor 3): ISO PMID:23908180
- Itgam (integrin alpha M): ISO PMID:21719422
- Vim (vimentin): ISO PMID:3780056
- Mir155 (microRNA 155): ISO PMID:27156371; ISO PMID:30366049
- Slc11a1 (solute carrier family 11 (proton-coupled divalent metal ion transporters), member 1): ISO PMID:18998137
- Hmox1 (heme oxygenase 1): ISO PMID:18234118
- H2-Q4 (histocompatibility 2, Q region locus 4): ISO PMID:16101830 | disease progression, ISO PMID:12622781
- Mefv (Mediterranean fever): ISO from ClinVar PMID:28492532
- Ccl2 (C-C motif chemokine ligand 2): ISO PMID:12712358 | susceptibility, ISO PMID:19782713
- Mmp2 (matrix metallopeptidase 2): ISO PMID:17949555
- Irf8 (interferon regulatory factor 8): ISO PMID:28592884; ISO PMID:28881647 | susceptibility, ISO PMID:26794091
- Ace (angiotensin I converting enzyme): susceptibility, ISO PMID:15961928
- Il18 (interleukin 18): ISO PMID:14727452 | susceptibility, IMP PMID:15234532; ISO PMID:17055358
- Ccr5 (C-C motif chemokine receptor 5): ISO PMID:15501397; ISO PMID:17067435
- Il23r (interleukin 23 receptor): susceptibility, ISO PMID:20375120; ISO PMID:22483685
- Il1b (interleukin 1 beta): ISO PMID:14600787
- Il17a (interleukin 17A): ISO PMID:21455110
- Erap1 (endoplasmic reticulum aminopeptidase 1): ISO from CTD PMID:23291587
- Pstpip1 (proline-serine-threonine phosphatase-interacting protein 1): ISO from ClinVar PMID:25741868
- H2-Ab1 (histocompatibility 2, class II antigen A, beta 1): susceptibility, ISO PMID:23396137
- Fcgr4 (Fc receptor, IgG, low affinity IV): susceptibility, ISO PMID:19026120
- Apoa1 (apolipoprotein A-I): ISO from CTD PMID:12074830
- Serpine1 (serine (or cysteine) peptidase inhibitor, clade E, member 1): ISO from CTD PMID:12074830; ISO PMID:18341631
- Il18r1 (interleukin 18 receptor 1): ISO from ClinVar PMID:25741868
- Vwf (Von Willebrand factor): ISO PMID:15849757
- Nat2 (N-acetyltransferase 2 (arylamine N-acetyltransferase)): susceptibility, ISO PMID:15663505
- Fut2 (fucosyltransferase 2): susceptibility, ISO PMID:28166214
- Tlr2 (toll-like receptor 2): ISO PMID:18336589; ISO PMID:23908180 | susceptibility, ISO PMID:24255044
- Adipoq (adiponectin, C1Q and collagen domain containing): ISO PMID:21044750
- Crp (C-reactive protein, pentraxin-related): ISO PMID:12180795
- Icam1 (intercellular adhesion molecule 1): ISO PMID:11409120; ISO from CTD PMID:12074830 | susceptibility, ISO PMID:12808331
- Ikbkg (inhibitor of kappaB kinase gamma): ISO PMID:20412081
- Ccr1 (C-C motif chemokine receptor 1): ISO from CTD PMID:23291587
- H2-M5 (histocompatibility 2, M region locus 5): ISO PMID:11426025
- Cpb2 (carboxypeptidase B2): ISO PMID:15668188
- Ifng (interferon gamma): ISO PMID:21334264; ISO PMID:2154346
- Apob (apolipoprotein B): ISO from CTD PMID:12074830
- Edn1 (endothelin 1): ISO PMID:9132327
- Ctla4 (cytotoxic T-lymphocyte-associated protein 4): ISO PMID:19563524
- Nos3 (nitric oxide synthase 3, endothelial cell): susceptibility, ISO PMID:11908569; ISO PMID:15705632
- Cyp1a1 (cytochrome P450, family 1, subfamily a, polypeptide 1): ISO PMID:15088300
- H2-M2 (histocompatibility 2, M region locus 2): ISO from CTD PMID:20622878 | disease progression, ISO PMID:12622781
- Nod2 (nucleotide-binding oligomerization domain containing 2): ISO from ClinVar PMID:14597055 | susceptibility, ISO PMID:19748964
- Cfb (complement factor B): ISO PMID:6900632
- Sod1 (superoxide dismutase 1, soluble): ISO PMID:12458889
- Il10 (interleukin 10): ISO from CTD PMID:20622878; ISO PMID:29719061 | disease progression, ISO PMID:15980236 | onset, ISO PMID:26654556 | susceptibility, ISO PMID:29294320 | treatment, IDA PMID:21506890
- Ahr (aryl-hydrocarbon receptor): ISO from CTD PMID:25045206
- Abcb1a (ATP-binding cassette, sub-family B member 1A): ISO PMID:22705826
- Stat3 (signal transducer and activator of transcription 3): ISO PMID:22205606
- Cd40lg (CD40 ligand): ISO PMID:22116092
- Il4 (interleukin 4): ISO PMID:21640045
- Tnf (tumor necrosis factor): ISO PMID:12632436; ISO PMID:14600787; ISO PMID:20601837; 1 more
- Tnfrsf1a (tumor necrosis factor receptor superfamily, member 1a): ISO PMID:14600787; ISO from ClinVar PMID:25741868
- Tlr4 (toll-like receptor 4): ISO PMID:18234118; ISO PMID:18336589 | susceptibility, ISO PMID:18408113
- Il2 (interleukin 2): ISO PMID:21640045
- Cxcl15 (C-X-C motif chemokine ligand 15): ISO from CTD PMID:8712863
- Mmp9 (matrix metallopeptidase 9): ISO PMID:17949555; ISO PMID:22116092
- Proz (protein Z, vitamin K-dependent plasma glycoprotein): ISO PMID:14507116
- Vegfa (vascular endothelial growth factor A): ISO PMID:15257411
- Pon1 (paraoxonase 1): ISO PMID:15377545
- Stat4 (signal transducer and activator of transcription 4): ISO PMID:20438790; ISO PMID:23001997; ISO from CTD PMID:23291587
- Ptpn22 (protein tyrosine phosphatase, non-receptor type 22 (lymphoid)): ISO PMID:17660222
- Mbl2 (mannose-binding lectin (protein C) 2): severity, ISO PMID:15693089 | susceptibility, ISO PMID:15730518
- Itga2 (integrin alpha 2): susceptibility, ISO PMID:12412731
- Itgal (integrin alpha L): ISO from CTD PMID:8712863
- Il1rn (interleukin 1 receptor antagonist): ISO PMID:14600787
- Cat (catalase): ISO from CTD PMID:12074830; ISO PMID:17206395
- Cdk6 (cyclin dependent kinase 6): ISO from ClinVar
- Il21r (interleukin 21 receptor): ISO PMID:21724243

Shown not to apply (17):
- Ace : no association, ISO PMID:15045629
- Ccr5 : no association, ISO PMID:15009175
- F5 (coagulation factor V): no association, ISO PMID:15077257
- H2-DMa (histocompatibility 2, class II, locus DMa): no association, ISO PMID:10375868
- H2-DMb1 (histocompatibility 2, class II, locus Mb1): no association, ISO PMID:10375868
- H2-DMb2 (histocompatibility 2, class II, locus Mb2): no association, ISO PMID:10375868
- H2-Q4 : no association, ISO PMID:11426025
- Icam1 : no association, ISO PMID:10792421
- Il18 : no association, ISO PMID:16273766; ISO PMID:21532063
- Nod2 : no association, ISO PMID:15515785
- Nos3 : no association, ISO PMID:16463158; ISO PMID:21957880
- Ptpn22 : no association, ISO PMID:22396730
- Stat3 : no association, ISO PMID:23127549
- Tlr2 : no association, ISO PMID:19796535
- Tlr4 : no association, ISO PMID:19796535
- Tnf : no association, ISO PMID:12770792; ISO PMID:15875188
- Vdr : no association, ISO PMID:21820934
